GO term: cellular response to hydrogen peroxide
Species: Candida albicans SC5314
Database: Gene Ontology annotations
Description: Any process that results in a change in state or activity of a cell (in terms of movement, secretion, enzyme production, gene expression, etc.) as a result of a hydrogen peroxide (H2O2) stimulus.
Identifier: GO:0070301
Parent terms: is a cellular response to reactive oxygen species; is a response to hydrogen peroxide
Child terms with annotated genes: cellular detoxification of hydrogen peroxide (4)
Aspect: biological process
Evidence codes: IEA electronic annotation; IMP mutant phenotype

Genes annotated directly (3):
- CAT1 (catalase A): acts upstream of or within, IMP PMID:18791036
- GLR1 (glutathione-disulfide reductase): acts upstream of or within, IEA
- TSA1 (thioredoxin peroxidase): acts upstream of or within, IMP PMID:18791036; IMP PMID:16134099

Further genes annotated to more specific terms (2):
GPX31, TSA1B
